Organism: Homo sapiens
Source: miEAA, miRWalk GO mature

microRNAs (11):
hsa-let-7a-5p hsa-miR-106b-5p hsa-miR-122-5p hsa-miR-124-3p hsa-miR-142-3p hsa-miR-148b-3p hsa-miR-186-5p hsa-miR-222-3p hsa-miR-335-5p hsa-miR-34a-5p hsa-miR-744-5p

microRNA set: GO0045110 intermediate filament bundle assembly
